Structure: R7_hyp
Species: Caenorhabditis elegans
Database: WormBase anatomy annotations
Description: Male sensory ray 7 hypodermal cell, fuses with hypodermal syncytium
Identifier: WBbt:0004791
Parent terms: is a hyp7 precursor cell

Genes expressed here (5):
- bli-1 (Cuticle collagen bli-1): WBPaper00066976
- dpy-11 (Thioredoxin-related transmembrane protein 1): WBPaper00005177
- eff-1 (Protein kinase domain-containing protein): WBPaper00005122
- mab-20 (Semaphorin-2A): WBPaper00003939
- plx-1 (Sema domain-containing protein): WBPaper00005257; WBPaper00013415
